# clypeus

Organism: Drosophila melanogaster
Source: Alliance of Genome Resources curated wild-type expression

Large, conspicuous anterior sclerite of the medial rostrum (Ferris, 1950). It has the form of an inverted 'U' and is surrounded by a membranous field (Ferris, 1950).

Genes expressed here (1):
- dsx (doublesex): (adult stage, in situ reporter) PMID:24991959

Identifier: FBbt:00004521
Parent terms: is a sclerite; is a anterior ectoderm derivative; is a ventral ectoderm derivative; part of rostrum
